mmu-miR-9-3p
Mus musculus, DIANA-TarBase v9

Targets supported by HITS-CLIP (1):
- Acap3 (ArfGAP with coiled-coil, ankyrin repeat and PH domains 3)

Targets supported by qCLASH (4):
Ago2, Rcc2, Tmem38b, Zbtb18
